Organism: Xenopus laevis
Source: Alliance of Genome Resources disease annotations
Evidence codes: IEA electronic annotation

Associated genes (2):
- fgfr2.L (fibroblast growth factor receptor 2 L homeolog): implicated via orthology, IEA based on FGFR2 (Hsa)
- fgfr2.S (fibroblast growth factor receptor 2 S homeolog): implicated via orthology, IEA based on FGFR2 (Hsa)

Further genes annotated to more specific terms (2):
por.S por.L

Disease: Antley-Bixler syndrome
A craniosynostosis that is characterized by radiohumeral synostosis present from the perinatal period.
Identifier: DOID:0081289
Synonyms: Antley and Bixler's syndrome; Antley-Bixler syndrome phenotype; combined partial deficiency of 17-hydroxylase and 21-hydroxylase; multisynostotic osteodysgenesis; multisynostotic osteodysgenesis with fractures; multisynostotic osteodysgenesis with long bone fractures
Parent terms: is a steroid inherited metabolic disorder; is a syndrome; is a craniosynostosis
Child terms with annotated genes: Antley-Bixler syndrome with disordered steroidogenesis (2); Antley-Bixler syndrome without disordered steroidogenesis (2)
